Organism: Homo sapiens
Source: ChEA3 tissue library, lymphatic
Content: genes co-expressed with the factor in samples of this tissue

Co-expressed genes (300):
ACTG2, CNN1, JPH2, RAB9B, NPAS4, KCNS2, TMEM35A, HOXC12, RP11-481H12.1, DAB1, DES, PNCK, DCAF12L2, CSRP1, SLC26A10P, NTRK3, RASL12, TENT5B, CASQ2, OSR2, FILIP1L, PDLIM3, NEXN, PLN, MYH11,
ERLEC1, TPM2, SPEG, BAG2, MYOCD, ATP1A2, MYLK, ACTA2, KLF4, DSTN, EDIL3, HPSE2, KCNMB1, OXGR1, ADGRL3, LMOD1, HTR2A, DNAJB5, RBM24, SORBS1, IRAG1, NPTN, CXCL2, TMEM47, RPRM,
PPP1R12B, HSPB3, TRPC4, MFAP4, CAP2, CFL2, APOLD1, INSIG2, PDZRN4, ADAM33, RIPPLY2, RPE65, RP11-136C24.3, DOK5, FMOD, ATF3, MAOB, EGR1, PHYHIP, SLMAP, SCN3B, ENTREP1, ANGPTL1, FHL5, MYLKP1,
RP11-736I10.2, RTL3, INPP1, FILIP1, GNAL, RP11-309L24.6, TCEAL1, DNAJC18, CYP4X1, HAPLN2, ASPN, COXFA4, SCUBE3, ANKRD29, SBSPON, TMOD1, ID4, TUBAL3, ALDH1B1, HMGCLL1, PTGS2, CRYAB, PLA2G4A, NXPH3, ECM2,
RERG, ACKR3, GSTA3, LGALS3, GLT8D2, AOC3, MSRB3, SELP, DMRT3, GDF3, CPE, H1-9P, SYNPO2, NDUFS4, BDH2, TRIM54, AC092718.1, MPZL2, CCDC3, RAB23, TSPAN2, HEY2, OGN, DTNA, PPP1R14A,
THBD, PI15, SGCA, TPM1, HLF, PRKAA2, AC018738.2, CTSK, FZD7, MRPL33, ITGB1BP1, SERTAD1, CFD, DBNDD2, PRELP, ANO1, PARM1, CSDC2, TCEAL4, MYOC, OMD, CHADL, SMOC2, HERC2P9, RP11-339A7.1,
CCN5, ADH5, PTGIS, ADCY5, KLF11, FXYD1, SYNDIG1, TMEM70, RAMP2, HMGN2P19, LHFPL6, TMEM14C, LMX1A, GOLGA6L4, ANGPTL5, MUSTN1, FHL1, MATN2, RGS7BP, ARLN, HMGB1P28, RP11-345J13.1, CPXM2, LDOC1, CKMT2,
RAMP3, NR4A1, SHOX2, ITGA7, HMGN3, ITIH5, DNAJC5G, ACKR4, CDC37L1, GASK1A, PDE5A, MYL6P1, TTLL7, TCEAL3, ADH5P3, NECAB1, IL33, CCN3, TPTE2P3, ADAMTS1, SGCD, SH3BGRL, HIGD1AP11, HOXC10, PRRT2,
SOD3, MOB4, C1QTNF2, LNP1, SH3BGR, NRN1, PLA2G5, MYL6, RBPMS, HSPB7, HSPB8, SMIM19, PDZRN3, FUNDC2, PDGFC, TNMD, APCDD1, HMCN2, RPL9P2, FABP3, HSPB2, AQP1, KRT16P6, SMIM10, NTN1,
CSGALNACT1, TMEM252, SGCE, SPARCL1, SCRG1, ARHGAP20, TPPP3, KCNH2, RPS15AP17, SSH1, NTS, RPL9P31, DPT, MGP, LRRC70, GSN, LEPROT, FAM180B, CLEC3B, PDLIM7, TNNI3K, GPR17, SYPL1, GABARAPL2, SCP2,
GAPDHP51, RRAD, IFT52, POPDC2, ATP5PO, AC003682.17, TMEM74, HSPB2-C11orf52, TNXB, SBDS, ACTR10, PTCHD3, PLCXD3, SBDSP1, RP11-681L4.2, PLPPR4, POLR2K, RHBDL3, MFAP5, SLC25A4, SCARA5, SELENOW, SYNM, TGFB3, C8orf88,
RP11-561N12.5, LGI4, RAPGEF4, C1QTNF7, FHL2, NTSR2, PLA1A, NDUFA5, CNIH1, UBQLN1P1, GADD45B, PLCB4, PLAC9, PDE1A, CPED1, TIMM8BP2, TEAD3, GDF10, NTRK2, RND3, RPL17P19, PCOTH, CDK15, XG, RP11-10G12.1

Transcription factor: MYRFL (myelin regulatory factor like)
